# aphagia

Organism: Mus musculus
Source: Mouse Genome Informatics, Mammalian Phenotype annotations of single-gene genotypes

failure to eat

Genes whose perturbation gives this phenotype (31):
- Acan (aggrecan): Acan<cmd>/Acan<+> PMID:9192671
- Casr (calcium-sensing receptor): Casr<tm1Ces>/Casr<tm1Ces> PMID:7493018
- Cftr (CF transmembrane conductance regulator): Cftr<tm1Bay>/Cftr<tm1Bay> PMID:7505691
- Dync1h1 (dynein cytoplasmic 1 heavy chain 1): Dync1h1<Cra1>/Dync1h1<Cra1> PMID:12730604; Dync1h1<Loa>/Dync1h1<Loa> PMID:12730604
- En1 (engrailed 1): En1<tm1Alj>/En1<tm1Alj> PMID:7925010
- Eps15l1 (EGFR pathway substrate 15-like 1): Eps15l1<tm1.1Noff>/Eps15l1<tm1.1Noff> PMID:30692166
- Evc (EvC ciliary complex subunit 1): Evc<tm1Jago>/Evc<tm1Jago> PMID:17660199
- Foxd1 (forkhead box D1): Foxd1<tm1Lai>/Foxd1<tm1Lai> PMID:8666231
- Gba1 (glucosylceramidase beta 1): Gba1<tm1.1Clk>/Gba1<tm1.1Clk> PMID:17079175
- Grin1 (glutamate receptor, ionotropic, NMDA1 (zeta 1)): Grin1<tm2Phs>/Grin1<tm2Phs> PMID:10729336; Grin1<tm1Cur>/Grin1<tm2.1Phs> PMID:10729336; Grin1<tm1.1Phs>/Grin1<tm1.1Phs> PMID:10729336; 1 more
- Hax1 (HCLS1 associated X-1): Hax1<tm1Jni>/Hax1<tm1Jni> PMID:18288109
- Hoxa2 (homeobox A2): Hoxa2<tm1Grid>/Hoxa2<tm1Grid> PMID:11578867
- Ilk (integrin linked kinase): Ilk<tm8.1Ref>/Ilk<tm8.1Ref> PMID:19829382; Ilk<tm9.1Ref>/Ilk<tm9.1Ref> PMID:19829382
- Itgb4 (integrin beta 4): Itgb4<tm1Fgg>/Itgb4<tm1Fgg> PMID:9670011
- Lamc2 (laminin, gamma 2): Lamc2<tm1Uit>/Lamc2<tm1Uit> PMID:14632187
- Lgi1 (leucine-rich repeat LGI family, member 1): Lgi1<tm1.1Ics>/Lgi1<tm1.1Ics> PMID:20659958
- Olig2 (oligodendrocyte transcription factor 2): Olig2<tm1(cre/Esr1*)Htak>/Olig2<tm1(cre/Esr1*)Htak> PMID:12121626
- Pex13 (peroxisomal biogenesis factor 13): Pex13<tm1.1Crne>/Pex13<tm1.1Crne> PMID:12897163
- Pex2 (peroxisomal biogenesis factor 2): Pex2<tm1Plf>/Pex2<tm1Plf> PMID:9382874
- Pou4f1 (POU domain, class 4, transcription factor 1): Pou4f1<tm1Rsd>/Pou4f1<tm1Rsd> PMID:8955272
- Prrx1 (paired related homeobox 1): Prrx1<tm1Tex>/Prrx1<tm1Tex> PMID:7758948
- Prx (periaxin): Prx<tm1Brp>/Prx<tm1Brp> PMID:10839370
- Rfx6 (regulatory factor X, 6): Rfx6<tm1.1(EGFP/cre)Mger>/Rfx6<tm1.1(EGFP/cre)Mger> PMID:20148032
- Robo1 (roundabout guidance receptor 1): Robo1<tm1Phr>/Robo1<tm1Phr> PMID:11734623
- Slc4a2 (solute carrier family 4 (anion exchanger), member 2): Slc4a2<tm1Ges>/Slc4a2<tm1Ges> PMID:15123620
- Socs7 (suppressor of cytokine signaling 7): Socs7<tm1Wsa>/Socs7<tm1Wsa> PMID:15494444
- Tbr1 (T-box brain transcription factor 1): Tbr1<tm1Jlr>/Tbr1<tm1Jlr> PMID:9883721
- Tcf15 (transcription factor 15): Tcf15<tm1Eno>/Tcf15<tm1Eno> PMID:8955271
- Tgm1 (transglutaminase 1, K polypeptide): Tgm1<tm1Kfyn>/Tgm1<tm1Kfyn> PMID:9448282
- Tshz1 (teashirt zinc finger family member 1): Tshz1<tm1Core>/Tshz1<tm1Core> PMID:17586487; Tshz1<tm1Garr>/Tshz1<tm1Garr> PMID:24487590
- Zmpste24 (zinc metallopeptidase, STE24): Zmpste24<tm1Sgy>/Zmpste24<tm1Sgy> PMID:20421363

Further genes annotated to more specific terms (97):
- Fbxl12 (F-box and leucine-rich repeat protein 12)
- Zfp750 (zinc finger protein 750)
- Cyp1a2 (cytochrome P450, family 1, subfamily a, polypeptide 2)
- Slc27a4 (solute carrier family 27 (fatty acid transporter), member 4)
- Usf2 (upstream transcription factor 2)
- Slc18a2 (solute carrier family 18 (vesicular monoamine), member 2)
- Pcca (propionyl-Coenzyme A carboxylase, alpha polypeptide)
- Errfi1 (ERBB receptor feedback inhibitor 1)
- Unc13a (unc-13 homolog A)
- Msx1 (msh homeobox 1)
- Sh2d3c (SH2 domain containing 3C)
- Gsc (goosecoid homeobox)
- Bcl11b (B cell leukemia/lymphoma 11B)
- Ascl1 (achaete-scute family bHLH transcription factor 1)
- Pnpla1 (patatin-like phospholipase domain containing 1)
- Fgfr3 (fibroblast growth factor receptor 3)
- Ehmt1 (euchromatic histone methyltransferase 1)
- Sh3pxd2a (SH3 and PX domains 2A)
- Ntn1 (netrin 1)
- Atg5 (autophagy related 5)
- Hap1 (huntingtin-associated protein 1)
- Krt5 (keratin 5)
- Dmbx1 (diencephalon/mesencephalon homeobox 1)
- Gsx2 (GS homeobox 2)
- Cers3 (ceramide synthase 3)
- Safb (scaffold attachment factor B)
- Lgr5 (leucine rich repeat containing G protein coupled receptor 5)
- Syne1 (spectrin repeat containing, nuclear envelope 1)
- Hoxc4 (homeobox C4)
- Peg3 (paternally expressed 3)
- Slc23a1 (solute carrier family 23 (nucleobase transporters), member 1)
- Cep55 (centrosomal protein 55)
- Cpeb4 (cytoplasmic polyadenylation element binding protein 4)
- Memo1 (mediator of cell motility 1)
- Dhcr7 (7-dehydrocholesterol reductase)
- Grin2b (glutamate receptor, ionotropic, NMDA2B (epsilon 2))
- Pkdcc (protein kinase domain containing, cytoplasmic)
- Dmtf1 (cyclin D binding myb like transcription factor 1)
- Dmrta2 (doublesex and mab-3 related transcription factor like family A2)
- Mrap (melanocortin 2 receptor accessory protein)
- Tgfb3 (transforming growth factor, beta 3)
- Crlf1 (cytokine receptor-like factor 1)
- Elp1 (elongator complex protein 1)
- Pck1 (phosphoenolpyruvate carboxykinase 1, cytosolic)
- Fscn1 (fascin actin-bundling protein 1)
- Sepsecs (Sep (O-phosphoserine) tRNA:Sec (selenocysteine) tRNA synthase)
- Tor1a (torsin family 1, member A (torsin A))
- Lrrc32 (leucine rich repeat containing 32)
- Runx1t1 (RUNX1 translocation partner 1)
- Gnas (GNAS complex locus)
- Arfgef1 (ARF guanine nucleotide exchange factor 1)
- Afap1 (actin filament associated protein 1)
- St14 (suppression of tumorigenicity 14 (colon carcinoma))
- Prtg (protogenin)
- Dach1 (dachshund family transcription factor 1)
- Pip5k1c (phosphatidylinositol-4-phosphate 5-kinase, type 1 gamma)
- G0s2 (G0/G1 switch gene 2)
- Hyal2 (hyaluronoglucosaminidase 2)
- Cdkn1c (cyclin dependent kinase inhibitor 1C)
- Eh (hairy ears)
- Foxf2 (forkhead box F2)
- Neurl1a (neuralized E3 ubiquitin protein ligase 1A)
- Dlg1 (discs large MAGUK scaffold protein 1)
- Tcf7l2 (transcription factor 7 like 2, T cell specific, HMG box)
- Unc79 (unc-79 homolog)
- Atf5 (activating transcription factor 5)
- Pgap1 (post-GPI attachment to proteins 1)
- Scn2a (sodium channel, voltage-gated, type II, alpha)
- Psip1 (PC4 and SFRS1 interacting protein 1)
- Derl2 (Der1-like domain family, member 2)
- Jph1 (junctophilin 1)
- Klf7 (Kruppel-like transcription factor 7 (ubiquitous))
- Grid2 (glutamate receptor, ionotropic, delta 2)
- Dhrs3 (dehydrogenase/reductase 3)
- Snrpn (small nuclear ribonucleoprotein N)
- Tlx3 (T cell leukemia, homeobox 3)
- Brinp1 (bone morphogenic protein/retinoic acid inducible neural specific 1)
- Alx1 (ALX homeobox 1)
- Gne (glucosamine (UDP-N-acetyl)-2-epimerase/N-acetylmannosamine kinase)
- Trp63 (transformation related protein 63)
- Gad1 (glutamate decarboxylase 1)
- Esrrg (estrogen-related receptor gamma)
- Mnt (max binding protein)
- Mmut (methylmalonyl-Coenzyme A mutase)
- Atp6v0a1 (ATPase, H+ transporting, lysosomal V0 subunit A1)
- Magel2 (MAGE family member L2)
- Grb2 (growth factor receptor bound protein 2)
- Cebpa (CCAAT/enhancer binding protein alpha)
- Dlx5 (distal-less homeobox 5)
- Slc6a9 (solute carrier family 6 (neurotransmitter transporter, glycine), member 9)
- Irx1 (Iroquois homeobox 1)
- Scyl2 (SCY1-like 2 (S. cerevisiae))
- Srsf5 (serine and arginine-rich splicing factor 5)
- Dpp9 (dipeptidylpeptidase 9)
- Spag17 (sperm associated antigen 17)
- Rln1 (relaxin 1)
- Bclaf1 (BCL2-associated transcription factor 1)

Identifier: MP:0001438
Parent terms: is a abnormal food intake
Child terms with annotated genes: absent gastric milk in neonates (101)
